Disease: panhypopituitarism
Species: Homo sapiens
Database: GenCC gene-disease validity submissions
Identifier: MONDO:0019591

Genes (2):
- PROP1 (PROP paired-like homeobox 1): supportive (autosomal recessive, Orphanet)
- SOX3 (SRY-box transcription factor 3): supportive (autosomal recessive, Orphanet) PMID:15800844
